Disease: Smith-McCort dysplasia 1
Species: Homo sapiens
Database: GenCC gene-disease validity submissions
Identifier: MONDO:0011814

Genes (1):
- DYM (dymeclin): moderate (autosomal recessive, Ambry Genetics); strong (autosomal recessive, Labcorp Genetics (formerly Invitae)) PMID:12491225 PMID:16097008; strong (autosomal recessive, PanelApp Australia) PMID:12491225 PMID:12554689
